# monovalent inorganic cation transport (GO:0015672)

Organism: Caenorhabditis elegans
Source: WormEnrichr library Coexpression Predicted GO Biological Process 2018
Set type: genes predicted for the term from their co-expression with genes already linked to it

Genes (142):
dyc-1, nlg-1, gbb-1, gar-2, sma-5, cpna-5, pde-6, hlh-30, mca-2, feh-1, syd-1, qui-1, trak-1, C14H10.3, atgp-1, mgl-2, snf-3, unc-82, ptl-1, saeg-1, sol-1, pat-12, mans-2, nkb-3, acy-1,
mup-2, hda-4, dop-5, unc-14, ipp-5, frm-3, mec-1, F35H10.10, catp-7, tni-4, mlc-1, unc-36, avr-15, lgc-50, vha-16, twk-8, kcc-2, unc-79, unc-43, rbf-1, unc-58, cpna-1, egl-8, pat-2, rfip-1,
ckr-2, unc-80, unc-49, dyn-1, nhr-3, ace-2, unc-96, snt-4, ncr-1, kin-2, nhl-1, soc-2, pde-1, unc-13, unc-9, egl-15, pdfr-1, unc-103, gpcp-1, bar-1, deb-1, unc-10, ceh-18, nlp-14, exc-7,
lin-14, C18B2.5, fut-8, exc-5, unc-53, gbb-2, slo-1, camt-1, haf-4, cccp-1, kin-29, alp-1, vha-20, snf-11, slo-2, haf-9, ras-1, eps-8, lgc-39, fbl-1, nep-2, vha-5, lin-2, pept-1, lin-18,
clip-1, ncx-4, tax-6, cka-2, acy-3, plc-1, ccb-1, tag-180, kin-1, snt-1, kin-36, sem-4, eff-1, unc-7, tmc-1, trk-1, hif-1, tom-1, mrp-1, unc-104, npr-28, pcp-1, bas-1, ZC190.4, dlk-1,
F21D12.3, jph-1, unc-2, pde-4, aat-5, tpa-1, R07E3.1, egl-19, abts-3, unc-41, gcy-28, aex-3, madd-4, rig-6, unc-18, avr-14, got-1.2
